Organism: Drosophila melanogaster
Source: FlyEnrichr library GO Biological Process GeneRIF Predicted zscore
Set type: genes predicted for the term from their co-expression with genes already linked to it

Genes (12):
- Cap-D2 (CAP-D2 condensin subunit)
- Cenp-C (Centromeric protein-C)
- feo (fascetto)
- Marcal1 (Marcal1)
- mu2 (mutator 2)
- Nup154 (Nucleoporin 154kD)
- pav (pavarotti)
- pds5 (precocious dissociation of sisters 5)
- PolH (DNA polymerase eta)
- rig (rigor mortis)
- Sas-4 (Spindle assembly abnormal 4)
- Sym (Symplekin)

Gene set: meiotic spindle assembly checkpoint (GO:0033316)
